Organism: Homo sapiens
Source: Enrichr library Azimuth 2023
Set type: marker genes of a cell type
Resource: https://azimuth.hubmapconsortium.org/

Genes (9):
ABTB2, CADPS2, COBLL1, DCDC2, NR3C2, PDE4D, SCN2A, SLC14A2, TOX3

Gene set: Kidney-L1-Connecting Tubule
